nephrotic syndrome type 11
Homo sapiens, Alliance of Genome Resources disease annotations

A familial nephrotic syndrome characterized by onset in the first decade of life of steroid resistant progressive renal disease that has material basis in homozygous or compound heterozygous mutation in the NUP107 gene on chromosome 12q15.

Identifier: DOID:0080385
Synonyms: NPHS11
Parent terms: is a autosomal recessive disease; is a familial nephrotic syndrome
Evidence codes: IAGP association of genotype and phenotype

Associated genes (1):
- NUP107 (nucleoporin 107): implicated, IAGP
